# FYPO:0010017

Organism: Schizosaccharomyces pombe
Source: PomBase single-locus phenotype annotations

Genes whose perturbation gives this phenotype (8):
- sir2 (histone deacetylase, Sirtuin family, NAD-dependent Sir2): sir2delta (deletion, Western blot assay) PMID:31262821
- chk1 (protein kinase Chk1): chk1delta (deletion, Western blot assay) PMID:31262821
- tel1 (ATM checkpoint kinase): tel1delta (deletion, Western blot assay) PMID:31262821
- cds1 (replication checkpoint kinase cds1): cds1delta (deletion, Western blot assay) PMID:31262821
- rad3 (ATR checkpoint kinase Rad3): rad3delta (deletion, Western blot assay) PMID:31262821
- hos2 (class 1 histone deacetylase Hos2): hos2delta (deletion, Western blot assay) PMID:31262821
- hst4 (histone deacetylase, Sirtuin family, NAD-dependent Hst4): hst4delta (deletion, Western blot assay) PMID:31262821
- hst2 (histone deacetylase, Sirtuin family, NAD-dependent Hst2): hst2delta (deletion, Western blot assay) PMID:31262821

Identifier: FYPO:0010017
